# THO complex

Organism: Candida dubliniensis CD36
Source: Gene Ontology annotations
Aspect: cellular component
Evidence codes: IEA electronic annotation

The THO complex is a nuclear complex that is required for transcription elongation through genes containing tandemly repeated DNA sequences. The THO complex is also part of the TREX (TRanscription EXport) complex that is involved in coupling transcription to export of mRNAs to the cytoplasm. In S. cerevisiae, it is composed of four subunits: Hpr1p, Tho2p, Thp1p, and Mft1p, while the human complex is composed of 7 subunits.

Genes annotated directly (1):
- CD36_19430 (uncharacterized protein): part of, IEA

Identifier: GO:0000347
Parent terms: is a nuclear protein-containing complex
